Gene list: KEGG_MEDICUS_REFERENCE_GAL_GALR_SIGNALING_PATHWAY
Species: Homo sapiens
Database: MSigDB 2026.2.Hs, KEGG MEDICUS pathways
Description: Pathway Definition from KEGG: GAL -> GALR -> GNAO1,GNAI,GNA11/12/13. GAL-GALR signaling pathway. Pathway ID: N01793. Pathway type: Reference. Pathway class: nt06325 Hormone/cytokine signaling.
Exact source: N01793

Members (11):
GNA12, GNAI2, GNAO1, GNAI1, GALR1, GALR3, GNAI3, GALR2, GNA11, GNA13, GAL
